# negative regulation of gene silencing by mirna

Organism: Homo sapiens
Source: Harmonizome dataset GO Biological Process Annotations
Set type: biological process
Association: gene-biological process associations from curated gene annotations
Measurement: association by literature curation

Any process that decreases the rate, frequency, or extent of the downregulation of gene expression through the action of microRNAs (miRNAs), endogenous 21-24 nucleotide small RNAs processed from stem-loop RNA precursors (pre-miRNAs). Once incorporated into a RNA-induced silencing complex (RISC), miRNAs can downregulate gene expression by either of two posttranscriptional mechanisms: mRNA cleavage or translational repression. (Gene Ontology, GO_0060965)

Genes (4):
BCDIN3D, DND1, POU5F1, TGFB1

Link: http://amigo.geneontology.org/amigo/term/GO:0060965
